CXXC5 (CXXC finger protein 5)
Homo sapiens, ChEA3 tissue library, pancreas

Content: genes co-expressed with the factor in samples of this tissue

Co-expressed genes (300):
CRB3, TMEM37, SAMD11, RASD1, PCSK1N, JUNB, CLDN3, CST3, ARF5, SCAND1, RBP1, RTL8C, SSR4, TMPRSS6, NLRP1, ID4, MAP1LC3A, C2CD4B, TNFRSF12A, B3GNT8, GCGR, LRRC24, PEMT, WNT4, C1QL1,
TPGS1, CHST8, SELENOW, HPN, MNX1, C19orf81, GADD45G, RAB24, ID1, PIN1, CEBPD, MIF, ZSCAN18, LRPAP1, CD99, ANKRD65, AGPAT2, RHBDD2, RNASEK, TMEM61, DDRGK1, LMO1, STBD1, FBXL15, NICOL1,
DIPK1B, RAB26, NPM2, COPE, STX1A, RP11-545G3.2, RTL8B, LDOC1, MCRIP1, CLDN7, UCHL1, RP11-599B13.6, CNP, CD14, SYNE4, P4HTM, FAM222A, SIL1, ZNF580, IER3, CALY, CD72, CDC34, HEBP2, PRDX2,
BSPRY, TOLLIP, ATP6V0B, KCNK12, DUSP26, PHPT1, NHERF1, PRRT3, ARL6IP4, KRT10, COX7A1, NAPA, CDKN1A, SMARCD3, RABAC1, NINJ1, NDN, CD63, DNALI1, CAMK2B, CABP7, PRAF2, KISS1R, RAB11B, SNCB,
FFAR1, CFC1, OLIG1, SYT5, NDUFA13, APLP1, SST, SELENOM, METRN, AC241585.1, SLC29A4, CRELD1, CCDC12, FOXA2, AC079150.2, RTL8A, RPL21P122, SCN1B, YIPF3, KNDC1, COMTD1, SOCS1, PKIG, PDLIM4, TIMP1,
SSBP3, OLFM2, INS-IGF2, REM2, RPH3AL, SMAD7, EDF1, RP11-476I15.6, MZT2B, GPSM1, NEURL1, DEPP1, CRIP2, AC018755.16, LRFN2, B3GAT3, ID2, IP6K2, TAMALIN, TECR, CIB1, TMEM59L, TUSC1, CYP27A1, DHRS2,
DNAL4, RBP4, PTP4A3, NDUFS7, BBLN, DNLZ, TCEAL3, EPCAM, CHLSN, PDX1, CR392000.1, POMC, ARL4D, TGFBR3L, TMEM238, STX16-NPEPL1, RP11-738O11.13, FAM131C, ROMO1, NRSN2, BEX1, GCK, TMEM176A, ZNF444P1, NDUFA11,
ABHD14A, NDUFA3, ZNF428, TMEM205, AC007325.4, ARSA, PLD3, SMIM29, LIN7B, BEX2, CRLF1, SSBP4, DHRS7, SMIM18, TSTD1, NDUFB7, FURIN, HSD11B1L, ATP6V1G1, THAP7, B3GALT4, CUTA, C18orf32, COX17, ATP6V0E2,
RTBDN, EGFL7, MEIS3, CYSTM1, CCDC124, GDAP1L1, IL17RB, BX842568.1, ATP5F1D, INS, GEMIN8P3, SLC22A17, MYDGF, GNPTG, KCNK17, FAM27B, GADD45B, SDF2L1, CHMP2A, AVP, DNAJC12, ERICH5, IGFBP7, TSR3, BTG3,
CACFD1, SMIM22, HSD17B14, MAN1C1, AOPEP, NDUFAF3, NDUFC1, SLC43A2, TRIR, SEC61B, STARD10, MICOS13, MGST2, SEZ6L2, SOCS2, COA3, TMEM59, GPX4, FAM174A, CADM1, TMA7, ZNF821, FXYD2, CFAP95, SLC25A4,
IFI27L2, DPM3, RUNDC3A, PRDX5, PKIB, VWA1, INSM1, OGFOD3, TMEM160, SDHAF1, RP11-404K5.1, STUB1, TIMM17B, CARHSP1, ARL16, REC8, OAZ1, BEX4, NKX2-2, GADD45GIP1, ZNRF1, RNF212, NARF, AMPD2, BMF,
ABHD12, THA1P, GPR6, RPS19BP1, TZMP1, ITM2C, MLXIPL, SELENOH, ECEL1, DACH2, RP11-1134I14.4, SPTBN4, HSPB1, TLE1, MAPRE3, JTB, TTC36, PPP1R35, NR0B1, ECRG4, SERF2, SPAG16, PPP1R1A, TMEM9, ZFAND2B
